Organism: Homo sapiens
Source: miEAA, miRTarBase mature

microRNAs (2):
hsa-miR-181a-5p, hsa-miR-132-3p

microRNA set: RTEL1-TNFRSF6B
